KLRC2 (Homo sapiens): relations recorded in MSigDB transcription factor motif sets

KLRC2 has its expression controlled by ETS2; HMGA1; HOXA9; MEIS1.